Organism: Mus musculus
Source: Alliance of Genome Resources disease annotations
Evidence codes: IEA electronic annotation

Associated genes (1):
- Gpr68 (G protein-coupled receptor 68): implicated via orthology, IEA based on GPR68 (Hsa)

Disease: amelogenesis imperfecta type 2A6
An amelogenesis imperfecta that is characterized by enamel of normal thickness that is hypomineralized and has a mottled appearance and that has material basis in homozygous mutation in the G protein-coupled receptor-68 (GPR68) on chromosome 14q32.
Identifier: DOID:0080960
Synonyms: AI2A6; Amelogenesis Imperfecta Hypomaturation Type, 2A6; Amelogenesis Imperfecta, Hypomaturation Type, IIA6
Parent terms: is a autosomal recessive disease; is a Amelogenesis Imperfecta Hypomaturation Type
